Organism: Homo sapiens
Source: Human Phenotype Ontology gene annotations

Genes with this phenotype in their diseases (1):
- RUNX2 (RUNX family transcription factor 2): cleidocranial dysplasia 1 (OMIM:119600)

Phenotype: Wide sacroiliac joint
Distance between the sacrum and the ilium bones of the pelvis at the sacroiliac joint is above the upper limit of normal.
Identifier: HP:6000875
Parent terms: is a Abnormal sacroiliac joint morphology
